Organism: Homo sapiens
Source: DSigDB
Evidence: approved drug, ChEMBL activity

Targets (3):
- HIF1A (hypoxia inducible factor 1 subunit alpha): Potency 63.1 nM
- GMNN (geminin DNA replication inhibitor): Potency 651.3 nM
- NR0B1 (nuclear receptor subfamily 0 group B member 1): IC50 277.93 nM

Compound: Vincristine sulfate
